Organism: Homo sapiens
Source: miEAA, GO Annotations indirect mature

microRNAs (2):
hsa-miR-155-5p, hsa-miR-98-5p

microRNA set: macromolecule metabolic process (GO:0043170)
